isocitrate dehydrogenase (NAD+) activity
Caenorhabditis elegans, Gene Ontology annotations

Catalysis of the reaction: isocitrate + NAD+ = 2-oxoglutarate + CO2 + NADH.

Identifier: GO:0004449
Synonyms: isocitrate dehydrogenase (NAD) activity; isocitrate:NAD+ oxidoreductase (decarboxylating); NAD dependent isocitrate dehydrogenase activity; NAD isocitrate dehydrogenase activity; NAD isocitric dehydrogenase activity; NAD-linked isocitrate dehydrogenase activity
Parent terms: is a isocitrate dehydrogenase [NAD(P)+] activity
Aspect: molecular function
Evidence codes: IBA biological aspect of ancestor; IEA electronic annotation

Genes annotated directly (2):
- idha-1 (putative isocitrate dehydrogenase): enables, IEA; IBA
- idhb-1 (putative isocitrate dehydrogenase): enables, IEA
